HEXACHLOROPHENE
Homo sapiens, Probes & Drugs

Targets (94):
- SKA: biochemical pActivity 6.7
- BLM (BLM RecQ like helicase): biochemical pActivity 4.43
- DRD1 (dopamine receptor D1): biochemical pActivity 5.21
- LEF: biochemical pActivity 4.5
- HSPD1 (heat shock protein family D (Hsp60) member 1): biochemical pActivity 5.89
- HSPE1 (heat shock protein family E (Hsp10) member 1): biochemical pActivity 5.89
- ADORA2A (adenosine A2a receptor): cellular pActivity 5.92
- POLB (DNA polymerase beta): biochemical pActivity 4.55
- HSD17B10 (hydroxysteroid 17-beta dehydrogenase 10): biochemical pActivity 4.75
- LCK (LCK proto-oncogene, Src family tyrosine kinase): cellular pActivity 5.61
- KCNH2 (potassium voltage-gated channel subfamily H member 2): biochemical pActivity 4.82
- LMNA (lamin A/C): biochemical pActivity 6.02
- OPRM1 (opioid receptor mu 1): biochemical pActivity 5.38
- PAX8 (paired box 8): cellular pActivity 5.48
- ISPE: biochemical pActivity 4.08
- NAPEPLD (N-acyl phosphatidylethanolamine phospholipase D): inhibitor; biochemical pActivity 5.01
- SERPINE1 (serpin family E member 1): biochemical pActivity 5.42
- EGFR (epidermal growth factor receptor): cellular pActivity 6.13
- RAD51 (RAD51 recombinase): biochemical pActivity 5.14
- HTT (huntingtin): biochemical pActivity 5.03
- GLUD1 (glutamate dehydrogenase 1): inhibitor
- PDE4A (phosphodiesterase 4A): biochemical pActivity 5.23
- TSHR (thyroid stimulating hormone receptor): biochemical pActivity 5.0
- ALOX15 (arachidonate 15-lipoxygenase): biochemical pActivity 5.3
- ERBB2 (erb-b2 receptor tyrosine kinase 2): cellular pActivity 5.48
- TACR2 (tachykinin receptor 2): cellular pActivity 5.62
- CYP2C19 (cytochrome P450 family 2 subfamily C member 19): cellular pActivity 5.91
- HSPA8 (heat shock protein family A (Hsp70) member 8): biochemical pActivity 4.56
- MAPK1 (mitogen-activated protein kinase 1): biochemical pActivity 6.71
- ERVW-1 (endogenous retrovirus group W member 1, envelope): biochemical pActivity 5.14
- CASP7 (caspase 7): biochemical pActivity 4.5
- CLPP2: biochemical pActivity 5.31
- HTR2C (5-hydroxytryptamine receptor 2C): cellular pActivity 5.48
- SLC6A4 (solute carrier family 6 member 4): cellular pActivity 5.5
- DNAB: biochemical pActivity 5.45
- ALOX12 (arachidonate 12-lipoxygenase, 12S type): biochemical pActivity 4.58
- CAWG_05553: cellular pActivity 5.76
- HSP90AA1 (heat shock protein 90 alpha family class A member 1): biochemical pActivity 6.11
- GDI1 (GDP dissociation inhibitor 1): biochemical pActivity 5.4
- RORC (RAR related orphan receptor C): biochemical pActivity 5.3
- MAPK3 (mitogen-activated protein kinase 3): biochemical pActivity 5.61
- SLC6A2 (solute carrier family 6 member 2): biochemical pActivity 5.56
- DLD (dihydrolipoamide dehydrogenase): inhibitor
- PDE3A (phosphodiesterase 3A): biochemical pActivity 5.11
- ADRA1A (adrenoceptor alpha 1A): cellular pActivity 6.15
- GALK1 (galactokinase 1): biochemical pActivity 4.67
- FYN (FYN proto-oncogene, Src family tyrosine kinase): cellular pActivity 5.46
- MAPT (microtubule associated protein tau): biochemical pActivity 4.72
- RECQL (RecQ like helicase): biochemical pActivity 4.43
- VCP (valosin containing protein): biochemical pActivity 5.26
- PF3D7_1443900: biochemical pActivity 6.17
- HRH3 (histamine receptor H3): biochemical pActivity 4.56
- MCL1 (MCL1 apoptosis regulator, BCL2 family member): biochemical pActivity 4.83
- GROL: biochemical pActivity 5.59
- HSPA5 (heat shock protein family A (Hsp70) member 5): biochemical pActivity 5.04; cellular pActivity 5.04
- ADRA2C (adrenoceptor alpha 2C): cellular pActivity 5.58
- MIF (macrophage migration inhibitory factor): biochemical pActivity 5.24
- ADRA2A (adrenoceptor alpha 2A): biochemical pActivity 4.63; cellular pActivity 5.48
- HSPA1A (heat shock protein family A (Hsp70) member 1A): biochemical pActivity 4.72
- AR (androgen receptor): biochemical pActivity 5.27
- M1AAP: biochemical pActivity 4.24
- FTL (ferritin light chain): biochemical pActivity 4.5
- NPY1R (neuropeptide Y receptor Y1): cellular pActivity 5.01
- HIF1A (hypoxia inducible factor 1 subunit alpha): biochemical pActivity 4.3
- TST (thiosulfate sulfurtransferase): biochemical pActivity 4.29
- MEX-5: biochemical pActivity 4.72
- PTGS1 (prostaglandin-endoperoxide synthase 1): biochemical pActivity 5.64
- KDR (kinase insert domain receptor): biochemical pActivity 4.73
- SDHD (succinate dehydrogenase complex subunit D): inhibitor
- HTR2B (5-hydroxytryptamine receptor 2B): cellular pActivity 5.35
- MEN1 (menin 1): biochemical pActivity 4.62
- HPGD (15-hydroxyprostaglandin dehydrogenase): biochemical pActivity 4.45
- CYP3A4 (cytochrome P450 family 3 subfamily A member 4): biochemical pActivity 4.8
- POS-1: biochemical pActivity 4.34
- CAPN2 (calpain 2): biochemical pActivity 5.43
- CYP1A2 (cytochrome P450 family 1 subfamily A member 2): cellular pActivity 5.88
- CLPP1: biochemical pActivity 5.31
- REP: biochemical pActivity 5.36
- FABI: inhibitor; drug target
- CHRM1 (cholinergic receptor muscarinic 1): cellular pActivity 4.53
- PGR (progesterone receptor): biochemical pActivity 6.13
- THRB (thyroid hormone receptor beta): biochemical pActivity 4.18
- GROS: biochemical pActivity 5.59
- MAPK14 (mitogen-activated protein kinase 14): biochemical pActivity 7.06
- ADORA3 (adenosine A3 receptor): biochemical pActivity 5.76; cellular pActivity 6.32
- DRD3 (dopamine receptor D3): biochemical pActivity 5.48
- ESR1 (estrogen receptor 1): biochemical pActivity 5.67
- TBXA2R (thromboxane A2 receptor): cellular pActivity 4.74
- KMT2A (lysine methyltransferase 2A): biochemical pActivity 4.62
- PTGS2 (prostaglandin-endoperoxide synthase 2): cellular pActivity 6.19
- ACHE (acetylcholinesterase (Yt blood group)): cellular pActivity 5.52
- TBXAS1 (thromboxane A synthase 1): cellular pActivity 5.51
- USP2 (ubiquitin specific peptidase 2): biochemical pActivity 4.65
- HTR1A (5-hydroxytryptamine receptor 1A): biochemical pActivity 5.43
